Organism: Mus musculus
Source: Mouse Genome Informatics, Mammalian Phenotype annotations of single-gene genotypes

Genes whose perturbation gives this phenotype (2):
- Traf3ip2 (TRAF3 interacting protein 2): Traf3ip2<tm1.1Lix>/Traf3ip2<tm1.1Lix> PMID:15485634
- Tcirg1 (T cell, immune regulator 1, ATPase, H+ transporting, lysosomal V0 protein A3): Tcirg1<tm1Utku>/Tcirg1<tm1Utku> PMID:15294947

Phenotype: abnormal spleen B cell corona morphology
any structural anomaly of the area of the spleen secondary B follicle that surrounds the germinal center and harbors the small recirculating B lymphocytes
Identifier: MP:0002360
Synonyms: abnormal follicle mantle morphology; abnormal mantle zone; abnormal spleen B-cell corona morphology; abnormal splenic B cell corona morphology
Parent terms: is a abnormal spleen secondary B follicle morphology
